# tRNA 5'-end processing

Organism: Homo sapiens
Source: Harmonizome dataset GO Biological Process Annotations 2023
Set type: biological process
Association: gene-biological process associations from curated gene annotations
Measurement: association by literature curation

Genes (15):
PRORP, RPP38, RPP40, POP1, SSB, POP5, POP4, HSD17B10, RPP21, TRMT10C, RPP14, POP7, RPP25L, RPP30, RPP25

Link: http://amigo.geneontology.org/amigo/term/GO_0099116
